GO term: histone chaperone activity
Species: Sus scrofa
Database: Gene Ontology annotations
Description: Binding to and carrying a histone or a histone complex to unload or deposit it as a nucleosome. The histone can be newly synthesized or result from nucleosome disassembly (either spontaneously, or by a histone chaperone).
Identifier: GO:0140713
Synonyms: histone carrier activity
Parent terms: is a protein carrier activity
Child terms with annotated genes: H3-H4 histone complex chaperone activity (2); H2A-H2B histone complex chaperone activity (2); ATP-dependent histone chaperone activity (3)
Aspect: molecular function
Evidence codes: IBA biological aspect of ancestor; IEA electronic annotation

Genes annotated directly (1):
- VPS72 (vacuolar protein sorting 72 homolog): enables, IBA; IEA

Genes annotated directly: enables, IEA (8):
- APLF (aprataxin and PNKP like factor)
- ASF1A (anti-silencing function 1A histone chaperone)
- SPTY2D1 (SPT2 chromatin protein domain containing 1)
- PRDM12 (PR/SET domain 12)
- NAP1L1 (nucleosome assembly protein 1 like 1)
- ANP32E (acidic nuclear phosphoprotein 32 family member E)
- IPO9 (importin 9)
- JDP2 (Jun dimerization protein 2)

Further genes annotated to more specific terms (6):
CHAF1A, DAXX, HIRIP3, MYD88, SMARCAD1, SUPT16H
